preprophase band assembly
Arabidopsis thaliana, Gene Ontology annotations

The aggregation, arrangement and bonding together of a set of components to form the preprophase band, a dense band of microtubules that marks the position in the cell where cytokinesis will occur in cells that perform cytokinesis by cell plate formation.

Identifier: GO:0000913
Parent terms: is a cell cycle process; is a cellular component assembly; part of cytokinesis by cell plate formation
Aspect: biological process
Evidence codes: IGI genetic interaction; IMP mutant phenotype; TAS traceable author statement

Genes annotated directly (7):
- FASS (tonneau 2 (TON2)): involved in, IMP PMID:11971138
- KAC1 (kinesin like protein for actin based chloroplast movement 1): acts upstream of or within, TAS PMID:16461285
- TON1A (tonneau family protein): involved in, IMP PMID:18757558
- TON1B (tonneau 1b (TON1b)): involved in, IMP PMID:18757558
- TRM6 (serine-rich adhesin for platelets-like protein): acts upstream of or within, IGI with TRM7, AT5G26010 PMID:28408602
- TRM7 (GPI-anchored adhesin-like protein): acts upstream of or within, IGI with TRM6, TRM8 PMID:28408602
- TRM8 (GPI-anchored adhesin-like protein): acts upstream of or within, IGI with TRM6, TRM7 PMID:28408602
